NKX6-2 (NK6 homeobox 2)
Homo sapiens, ChEA3 tissue library, endocrine glands

Content: genes co-expressed with the factor in samples of this tissue

Co-expressed genes (300):
RPL23AP51, CDR1, PFN1P3, CALML3, RP1-37E16.12, IDI2, HSFY2, RP11-1223D19.1, H3-4, SAA2-SAA4, VPS11, CXorf49, CXorf49B, C16orf82, RP11-249L12.1, CXorf51B, NBPF5P, PPP1R2B, RP11-794P6.2, AGAP10P, BMS1P7, CATSPERZ, ADAD2, DDN, CCDC179,
RNY4P13, ANKRD62P1, RP11-84A14.6, CAPN3, RP11-104H15.12, BMS1P21, ADAM7, UGT2B17, HCG27, PFN1P4, BP-2171C21.2, RP5-937E21.8, TRBV27, RP11-343C2.7, AC096579.13, RP11-382B18.5, RP11-402G3.3, BMS1P4, RP11-96L14.8, RP11-55J15.2, RFPL3S, MRPL35P3, RP11-403I13.4, CTD-2547E10.6, RP11-402G3.5,
SLC25A24P1, RP11-23J9.6, BMS1P3, PDZK1P1, DEFB109A, RP1-172N19.1, RP11-322N21.2, RP11-303G3.6, XXBAC-BPG32J3.20, CTD-2313N18.7, TUBA3C, DEFB109D, RP11-262H14.11, GRIP2, GLUD1P2, RP5-905H7.10, GLUD1P3, PPP1R2P2, RP11-508N22.9, DEFB109B, TRGV2, PARP4P3, RNASE11, CLDN34, TP53TG3,
FAM236A, RP3-465N24.5, CTD-2285G11.1, ENPP7P3, GREP1, RP11-369J21.13, MRPS31P4, CDIPTOSP, DPYS, BP-2189O9.2, RPSAP41, RP11-495P10.10, XX-FW81066F1.2, ENPP7P4, IFITM4P, TEX21P, PPP1R2, LY6L, IFNG, ZNF705A, PPP1R2P1, OR10R2, ENPP7P1, OFD1P6Y, TDH,
ADAM5, SUGT1P3, RP11-368M16.7, SCAMP1, MCHR2, ANTXRLP1, POLDIP2, RP11-73B2.6, TUBA3D, ZNF705EP, RIOX1, RPL23AP1, RP11-885B4.2, TSSK1B, RP11-100G15.10, RP11-206L10.8, RPS21P4, AC092835.2, TRPC5OS, RP11-266K4.1, RNASE2, RP11-645C24.4, PGBD4P3, PDXDC2P, RP11-204M4.2,
LILRA3, MBL1P, RP11-322E11.6, AC098826.5, RP11-551L14.8, UCHL3, SPINK7, PRB3, RNF2P1, DNAJB8, SYNM, KIF28P, OR10R3P, RP11-746M1.2, AC010547.9, PFN1P6, RP11-23J9.7, CH17-472G23.1, ALG1L2, ACOT6, RP11-451G4.2, BOD1L2, KIZ, AL450992.6, RPSAP65,
GUCY2C, MT1X, OR6E1P, AC009120.3, MRLN, AC005779.2, CMTM2, PRSS51, KLRA1P, ATXN3L, RP11-903H12.5, RP11-407P15.1, MIPEPP3, CLEC12B, CYP4F25P, MMP12, AC131097.4, RP11-123K3.4, RP11-43F13.1, AC090958.5, RP11-403P17.5, TRGV3, RP11-141C7.2, SMIM2, CD99P1,
RP11-403F21.4, LIAT1, ADGRG3, ABHD16A, RP11-213G2.1, LDC1P, CCPG1, SPEM1, RP11-506K19.1, OR14A2, PRM2, CFAP99, TEX12, AC007875.2, ULK4P1, ANTXRL, ZBTB32, RP11-141C7.5, ZNF512, NBPF4, CST13P, LMO7DN, CTD-2666L21.1, RBMY1A1, SMURF2P1,
RP11-131M6.1, OR2C3, IL21, LA16C-306E5.2, GS1-600G8.4, COCH, GS1-259H13.13, UBXN8, REP15, RP11-574E24.3, PARGP1, MGAM2, AP005242.1, RP11-392E22.5, ZNF518A, MYLK4, DEFB131A, PLGLB2, DNAJB13, PKD1L3, RP11-795F19.5, SUGT1, LMAN1L, NKAPP1, RP11-1223D19.2,
PRIM2, ESRRAP2, PIK3R6, MICE, RPL23AP87, AC018804.6, CTD-2134P3.2, ANOS2P, AC000095.12, ATP8A2P1, MED28P7, TTC4P1, OR7E101P, RP11-119D9.4, KCNJ10, TMEM202, RP11-236F9.2, RP11-702H23.2, PTCHD3P1, RP11-146B14.1, ACTN3, ACSM5P1, ATE1OSP, DES, C5orf67,
RP11-50E11.2, RP11-89K11.1, DCAF8L2, ANKRD18DP, RP11-77K12.5, RP11-27I1.4, ALX3, RP11-553K23.2, FXYD6-FXYD2, RP11-248C1.3, KIAA0040, ST7, HAPSTR1, CALHM6, MT1DP, RP11-408E5.4, ZCCHC18, RP11-574K11.31, AC108938.5, FRG2KP, RP11-157L3.6, STRIP1, AC213203.1, RNASE4, RP11-15B24.5,
ULK4P2, PRM1, AC007272.3, RP11-15B24.3, PCBP2, C1QTNF9B, STAC3, MRPL36, SORD2P, CASP8AP2, IGHE, RP13-33H18.1, C1QTNF9, XX-CR54.1, FTCDNL1, CH17-478G19.2, TTC36, XXBAC-BPG181B23.6, MAL2, RP11-611O2.3, RRN3P2, AC023908.1, PARG, HMGB1P35, RP11-295P9.13
